Organism: Mus musculus
Source: Gene Ontology annotations
Aspect: cellular component
Evidence codes: IBA biological aspect of ancestor; IDA direct assay; IEA electronic annotation; ISO sequence orthology; ISS sequence or structural similarity

Genes annotated directly (8):
- Yipf6 (Yip1 domain family, member 6): located in, ISS; IEA; ISO
- Yipf2 (Yip1 domain family, member 2): located in, ISS; IEA; ISO
- B3galt6 (UDP-Gal:betaGal beta 1,3-galactosyltransferase, polypeptide 6): located in, IDA PMID:11551958; IEA; ISO
- Tmem59 (transmembrane protein 59): located in, IEA; ISO
- Man2a1 (mannosidase 2, alpha 1): located in, IEA; ISO
- Gosr1 (golgi SNAP receptor complex member 1): is active in, IBA
- Hid1 (HID1 domain containing): is active in, IBA | located in, ISS; IEA; ISO
- Yipf1 (Yip1 domain family, member 1): located in, ISS; IEA; ISO

Genes annotated directly: located in, ISO (17):
H2-T23, H2-Q2, H2-D1, H2-K1, Golga5, H2-Q4, H2-Q8, H2-L, Gorasp2, Glg1, H2-Q6, H2-Q10, Nucb2, St6gal1, Pcsk5, H2-Q1, H2-Q7

Further genes annotated to more specific terms (1):
St3gal1

GO term: Golgi medial cisterna
The middle Golgi cisterna (or cisternae).
Identifier: GO:0005797
Synonyms: Golgi apparatus medial cisterna
Parent terms: is a Golgi cisterna
Child terms with annotated genes: Golgi medial cisterna membrane (1)
